Organism: Homo sapiens
Source: Enrichr library Transcription Factor PPIs
Set type: proteins that physically interact with the named protein or belong to its complex

Genes (26):
RXRA, HDAC1, ENO1, TP53, ZHX1, SUMO2, VIM, SUMO1, CEBPB, MYOD1, HIVEP1, MDM2, CHD3, ELAVL1, UBC, APH1A, BMAL1, NUMBL, SETDB1, FBLN1, PRKAA1, BHLHE41, UBE2I, BRD7, STAT3,
CALML3

Set: BHLHE40
